Organism: Homo sapiens
Source: Harmonizome dataset TargetScan Predicted Nonconserved microRNA Targets
Set type: microRNA
Association: target gene-microRNA associations predicted using nonconserved miRNA seed sequences
Measurement: association by computational motif search

Genes (363):
PATE4, KCNJ1, GSTT2, MRE11, ASPA, RPTN, GLRX, LSMEM1, OSBPL3, MYCBP, TMEM170A, TNS4, BAG1, TRIM23, CWF19L1, EPB41L4A, ATP6V1A, CEP162, NPY2R, ASB5, RLIG1, CD3G, GSTT2B, SIRT3, SPARC,
F2RL2, SKAP2, PREPL, ATRNL1, FKTN, FRA10AC1, CTNNBIP1, SKA1, SPATA8, ITSN1, PAFAH2, ARL17A, JMJD6, HYCC1, TWIST2, SIK2, AP5M1, S1PR1, CNEP1R1, PAFAH1B2, EIF2B3, CSKMT, FGF23, PAQR4, AGTR2,
FOXO1, VPS13A, CHRM2, MAP3K13, LINC02913, DUOX2, GIT2, CENPF, ZC3HAV1L, GLYAT, LOC100505478, B3GNT9, EPM2AIP1, PTGER3, TBCB, DHRS7B, CPSF2, SNUPN, SWT1, LOC100129636, TMPRSS11D, IKBKB, BEND4, PPP6C, ARHGAP44,
UPB1, ADGRG3, SCARB2, RSL24D1, RAX, ITGA10, SMG7, RUFY3, ZNF569, XAF1, FAM107A, WNT5B, NSG1, GCNT3, EFR3B, ARMC5, HOXB9, ESYT1, KDM8, DORIP1, DDX21, TMED7, ATAD2B, SLC2A6, OSBPL9,
PAPPA, GPR107, WNK3, CD276, AGPAT3, ZIK1, LCE3D, MORF4L1, CBFB, HGSNAT, SPAG1, BBS10, SLC22A3, LOXL2, ABCA5, MRM2, CD34, SLC24A1, KIAA0825, MAPK1, SEMA4B, RGL1, PPFIA1, MAD2L1, UNK,
H3-3B, DAP, HHAT, LBH, HACE1, CCR1, ANKRD37, SRSF11, CCDC71L, ALG2, KLF17, ESCO2, EXTL3, VAT1L, PPFIA4, ARHGAP42, EPB41L1, FCAMR, USP9Y, BAZ1B, CLYBL, KPNB1, CHD7, PPM1F, ECE2,
CASP2, KRTAP2-3, INPP5D, TMEM268, SMIM19, MED12L, ZBED1, SLC4A11, RNASE2, TMA16, B3GNT3, ALKBH4, MORF4L2, ZSCAN29, RNASE3, DNAJB14, ARHGEF38, FSHB, AP2B1, SSX2IP, RHBDD3, KRT2, HOXA1, TRAPPC3L, ODR4,
CD38, DDX4, SEMA4G, GFOD1, FASLG, LRRK2, NCAN, CROT, FLJ45513, IER3IP1, EBLN2, HOXD8, COMMD9, ERICH1, RBMXL2, ZNF436, SAMD8, CAPRIN1, JAGN1, ZNF22, CCDC198, NR1H4, SLCO1C1, FAM9A, OR51I1,
PSG2, CDC14A, ZNF484, TRUB1, LRRC25, OLFML3, SACM1L, YPEL3, FNDC7, CEACAM7, TUBB4A, SEMA4F, BTLA, CPPED1, ZNF665, TEX14, MED24, PDLIM4, EDEM1, LNPK, LMBR1, POTEA, BHLHE40, TMCO1, OLA1,
NUP98, OAS2, MSANTD2, FAM9B, MPIG6B, SNAP25, CD33, PIK3IP1, GMPPA, FCRL3, CD1A, TRIM14, HCRTR1, METTL21A, GPBAR1, FEV, NT5C3A, MED29, SSC4D, MAP1B, ZKSCAN8, ZKSCAN7, WSB2, PHF21A, UBE3C,
RNF41, CDKN2B, MPZL2, SRPX2, DYNC1LI2, TPMT, GRIA4, PEAK3, IQGAP1, ODAD1, TVP23C, LRBA, NEMP1, CEACAM6, AMPH, HNRNPDL, CDSN, KRT82, OR11A1, DNM3, B3GALT4, SLF1, SNAP23, KLHL18, SYCE2,
VAV2, CASTOR3P, MYO16, NT5E, COPG2, KIAA1549L, PDCD1LG2, VEZT, P4HA1, PREX2, HADHB, ODF2L, NELL1, TMPRSS4, NAXD, CNPY4, BEGAIN, ADGRG2, DHX16, SESN1, ZBED8, MEOX2, DFFB, VEZF1, MYEF2,
PTPRB, PTGDR2, THRB, SLC17A9, TANGO2, PAK2, FBXO45, PPP1R14D, HAPSTR1, MS4A1, NAV1, RRH, SRRD, CAMK2D, RBFA, ASB8, PIGZ, CALHM3, HCAR1, IER3, MIEN1, CCR2, SERPINF2, CDPF1, ZNF518A,
AMMECR1, BTRC, RASSF4, MPL, SMURF2, BET1, PRKN, PIEZO2, DOCK4, C19orf25, TGM2, SLC38A10, PITX2, SF3B4, ADD2, YWHAH, MYOC, SLC35C1, RCE1, TMPRSS3, VXN, DZANK1, NXT2, B3GALT5, ARHGEF40,
CD47, KRTAP5-9, JMJD1C, GRIK3, UBTD2, TAGLN2, C1RL, TBC1D26, TRIM26, METTL8, UGT3A2, SMC3, CCN4

Set: hsa-miR-3139
Link: http://www.targetscan.org/cgi-bin/targetscan/vert_70/targetscan.cgi?mirg=hsa-miR-3139
